# Hypoadrenalism

Organism: Homo sapiens
Source: Enrichr library Rare Diseases GeneRIF ARCHS4 Predictions
Set type: genes associated with a disease
Resource: https://www.ncbi.nlm.nih.gov/gene/about-generif

Genes (200):
ABCD1 ACSL1 ADA2 ADAM8 ADCY7 ADGRE2 ADGRE5 ADORA2A AKNA AMPD3 ANXA11 AOAH AP5B1 APOBR APOL3 APOL6 AQP9 ARAP1 ARHGAP27 ARHGAP30 ARHGAP45 ARHGEF11 ARRB2 BCL3 C3AR1
C5AR1 CASP5 CCR1 CCR5 CD4 CD53 CD68 CDC42SE1 CEBPB CFLAR CHST15 CSF2RB CSK CTSH CTSS CTSZ CXCL16 CYBB CYTH1 CYTH4 DDX60L DHX58 DNM2 DOCK2 DOCK8
DTX3L EFHD2 EHBP1L1 EHD1 ELF4 ELL EMILIN2 FBRS FCGRT FGR FLVCR2 FMNL1 FOSL2 GAA GAK GBP2 GMIP GNS GRAMD1A GRN HCK HCLS1 HELZ2 HLA-A HLA-B
HLA-E ICAM1 IFI30 IFNGR2 IGF2R IL10RA IL17RA IL4R IL6R IRF1 IRF5 IRF9 ISY1-RAB43 ITGAX KCNQ1 KHNYN KLF13 LAPTM5 LCP1 LCP2 LGALS9 LILRA6 LILRB1 LILRB2 LILRB3
LILRB4 LITAF LYN MAN2B1 MAP3K5 MAPKAPK2 MGAT1 MOB3C MPEG1 MVP MX2 MYO1G MYO9B N4BP1 NADK NCF2 NCKAP1L NFKB1 NFKB2 NINJ1 NLRC5 NOD2 NPL OAS2 OGFR
OSCAR PARP10 PARP12 PARP14 PIK3AP1 PIK3R5 PILRA PIM3 PLEKHO2 PPM1M PPP1R18 PRKCD PSAP PSD4 PTAFR PTPRC PTPRJ RAPGEF1 RASSF5 RELB RHOG RNF149 RNF19B RNF213 RPS6KA1
RXRA SAMHD1 SBNO2 SECTM1 SH3BP1 SIGLEC1 SIGLEC9 SIRPA SLC15A3 SLC43A2 SLC6A6 SLC8B1 SMAP2 SPI1 SQOR STAT6 STK40 STX11 STXBP2 SUN2 SUSD6 TAP1 TBC1D2B TCIRG1 TEP1
TFEB TGFB1 TGOLN2 THEMIS2 TICAM1 TLN1 TLR2 TLR8 TMBIM1 TMEM127 TNFAIP2 TNFRSF14 TNFRSF1B TNIP1 TOM1 TRAF1 TRAPPC10 TRIM22 TRIM25 TYMP UNC93B1 VASP WIPF1 ZC3H12A ZNFX1
